Organism: Caenorhabditis elegans
Source: WormEnrichr library GO Biological Process AutoRIF Predicted zscore
Set type: genes predicted for the term from their co-expression with genes already linked to it

Genes (200):
syd-1, nep-21, gfrl-1, egl-8, qui-1, sad-1, hif-1, DH11.5, ncs-2, lgc-39, saeg-1, ptp-3, acy-3, F54G2.1, gar-2, kcnl-1, dgk-5, dop-5, ptl-1, snt-4, rpy-1, exc-7, nca-2, nep-11, nrsn-1,
cmk-1, nlg-1, H10E21.5, lev-10, F28E10.1, ncx-4, amt-3, K09F5.6, sipa-1, Y54G2A.26, acy-1, clip-1, tom-1, ccb-1, tmc-1, K05F1.6, slo-1, lim-9, eat-4, gbb-1, soc-2, sul-2, glc-3, kin-2, nlp-14,
zfh-2, H11E01.3, W05H12.1, cah-6, rig-3, spv-1, dlk-1, dmsr-8, jip-1, atgp-1, T28D6.5, T12A7.2, pde-4, trp-2, cdk-14, arcp-1, ilcr-1, unc-36, dop-2, daf-5, cpna-5, B0198.3, cha-1, unc-1, unc-43,
dyc-1, C34F6.10, tpa-1, T13H5.1, sbt-1, F21D12.3, glb-25, nep-26, cfi-1, xbx-5, rbf-1, hlh-30, cest-19, nhr-1, dyn-1, twk-2, exp-2, mef-2, unc-2, inx-1, marc-5, unc-13, gpa-7, lin-2, pde-1,
flp-1, unc-10, F54E4.3, F10E7.9, C29H12.6, unc-18, C03H5.6, ckr-2, hda-4, ubc-17, kvs-3, dgk-3, jph-1, egl-21, mgl-2, gbb-2, rgs-6, unc-80, tax-6, unc-104, camt-1, trk-1, unc-103, pde-3, ZK265.7,
kcc-2, unc-14, pll-1, C26D10.6, unc-58, dgk-1, kin-29, F32B5.7, unc-64, nlp-8, egl-10, gpcp-1, srsy-2, T28D6.4, kin-1, pdfr-1, ZC581.9, egl-2, unc-53, clh-2, sem-4, lec-3, ida-1, unc-7, lin-14,
nssp-70, dep-1, klp-4, nhr-88, cdka-1, pghm-1, shl-1, Y64G10A.7, tyra-3, mec-1, mgl-3, frm-3, rimb-1, ptp-1, mfsd-6, prhg-1, olrn-1, bug-1, rab-3, nhr-40, rhgf-1, unc-79, mpz-1, aex-3, H01G02.3,
nrx-1, pitp-1, jnk-1, acy-2, lge-1, VM106R.1, fmil-1, dmsr-1, unc-41, seb-3, unc-9, slo-2, madd-4, plc-1, cab-1, mig-39, unc-49, bam-2, abts-3, lgc-56, aat-5, frm-8, unc-73, tbc-16, egl-19

Set: cellular response to acid chemical (GO:0071229)
